# four-way junction DNA binding

Organism: Saccharomyces cerevisiae S288C
Source: Gene Ontology annotations
Aspect: molecular function
Evidence codes: IBA biological aspect of ancestor; IDA direct assay; IEA electronic annotation; IPI physical interaction; ISS sequence or structural similarity

Binding to a DNA segment containing four-way junctions, also known as Holliday junctions, a structure where two DNA double strands are held together by reciprocal exchange of two of the four strands, one strand each from the two original helices.

Genes annotated directly (13):
- YEN1 (crossover junction endodeoxyribonuclease): enables, ISS
- HMO1 (Hmo1p): enables, IDA PMID:15507436; IDA PMID:16533046
- RAD55 (putative DNA-dependent ATPase RAD55): contributes to, IBA
- DNA2 (bifunctional ATP-dependent DNA helicase/ssDNA endodeoxyribonuclease DNA2): enables, IDA PMID:32638513
- MSH5 (MutS family protein MSH5): contributes to, IDA PMID:30467025
- MSH4 (MutS family protein MSH4): contributes to, IDA PMID:30467025
- RMI1 (Rmi1p): enables, IDA PMID:15899853
- ESC2 (Esc2p): enables, IDA PMID:27694623
- HOP1 (Hop1p): enables, IDA PMID:17027027; IEA
- MSH2 (mismatch repair ATPase MSH2): enables, IDA PMID:10066781; IDA PMID:9018043
- MPH1 (3'-5' DNA helicase): enables, IBA
- RAD5 (DNA helicase RAD5): enables, IDA PMID:17936713
- MSH6 (mismatch repair ATPase MSH6): enables, IDA PMID:10066781

Complexes and other annotated entities (1):
- RecQ helicase-Topo III complex: enables, IPI PMID:15899853

Further genes annotated to more specific terms (2):
CCE1, MRS1

Identifier: GO:0000400
Synonyms: Holliday junction binding
Parent terms: is a DNA secondary structure binding
Child terms with annotated genes: crossed form four-way junction DNA binding (2)
